prostate gland morphogenesis
Homo sapiens, Gene Ontology annotations

The process in which the anatomical structures of a prostate gland are generated and organized.

Identifier: GO:0060512
Parent terms: is a developmental process involved in reproduction; is a gland morphogenesis; part of prostate gland development
Child terms with annotated genes: prostate gland morphogenetic growth (2); prostate gland epithelium morphogenesis (4); prostate gland stromal morphogenesis (1)
Aspect: biological process
Evidence codes: ISS sequence or structural similarity

Genes annotated directly (1):
- FGFR2 (fibroblast growth factor receptor 2): involved in, ISS

Further genes annotated to more specific terms (4):
CRIP1, MMP2, NKX3-1, SOX9
